Disease: Chronic Fatigue Syndrome
Species: Homo sapiens
Database: DisGeNET, all sources
UMLS: C0015674
Class: Disease or Syndrome

Score 0.1 to 0.3 (1):
FURIN

Score below 0.1, mostly text-mined (117):
- NR3C1 (nuclear receptor subfamily 3 group C member 1)
- RNASEL (ribonuclease L)
- ETV6 (ETS variant transcription factor 6)
- NTRK3 (neurotrophic receptor tyrosine kinase 3)
- TNF (tumor necrosis factor)
- COMT (catechol-O-methyltransferase)
- IL10 (interleukin 10)
- NHS (NHS actin remodeling regulator)
- SLC6A4 (solute carrier family 6 member 4)
- TGFB1 (transforming growth factor beta 1)
- TRPM3 (transient receptor potential cation channel subfamily M member 3)
- APRT (adenine phosphoribosyltransferase)
- SERPINA6 (serpin family A member 6)
- HLA-DRB1 (major histocompatibility complex, class II, DR beta 1)
- HTR2A (5-hydroxytryptamine receptor 2A)
- MFAP1 (microfibril associated protein 1)
- NOS2 (nitric oxide synthase 2)
- EIF2AK2 (eukaryotic translation initiation factor 2 alpha kinase 2)
- PTGS2 (prostaglandin-endoperoxide synthase 2)
- TPH2 (tryptophan hydroxylase 2)
- ACTB (actin beta)
- ADCYAP1 (adenylate cyclase activating polypeptide 1)
- AMPD1 (adenosine monophosphate deaminase 1)
- ATR (ATR checkpoint kinase)
- AVP (arginine vasopressin)
- CFB (complement factor B)
- BLM (BLM RecQ like helicase)
- CD6 (CD6 molecule)
- CD9 (CD9 molecule)
- CD14 (CD14 molecule)
- MS4A1 (membrane spanning 4-domains A1)
- CD38 (CD38 molecule)
- CD69 (CD69 molecule)
- MAP3K8 (mitogen-activated protein kinase kinase kinase 8)
- CPT2 (carnitine palmitoyltransferase 2)
- CTSB (cathepsin B)
- DBI (diazepam binding inhibitor, acyl-CoA binding protein)
- ACE (angiotensin I converting enzyme)
- DUT (deoxyuridine triphosphatase)
- ELANE (elastase, neutrophil expressed)
- ESR2 (estrogen receptor 2)
- PTK2B (protein tyrosine kinase 2 beta)
- FCN1 (ficolin 1)
- FLNA (filamin A)
- GABPA (GA binding protein transcription factor subunit alpha)
- GCH1 (GTP cyclohydrolase 1)
- GDNF (glial cell derived neurotrophic factor)
- GRIK2 (glutamate ionotropic receptor kainate type subunit 2)
- HTT (huntingtin)
- CFH (complement factor H)
- HLA-DQA1 (major histocompatibility complex, class II, DQ alpha 1)
- HLA-DQB1 (major histocompatibility complex, class II, DQ beta 1)
- HTR1A (5-hydroxytryptamine receptor 1A)
- HTR7 (5-hydroxytryptamine receptor 7)
- IFNA1 (interferon alpha 1)
- IFNA13 (interferon alpha 13)
- IFNB1 (interferon beta 1)
- IGHG3 (immunoglobulin heavy constant gamma 3 (G3m marker))
- IL1A (interleukin 1 alpha)
- IL1B (interleukin 1 beta)
- IL2 (interleukin 2)
- IL6 (interleukin 6)
- IL18 (interleukin 18)
- KIR3DS1 (killer cell immunoglobulin like receptor, three Ig domains and short cytoplasmic tail 1)
- KLRC2 (killer cell lectin like receptor C2)
- LTA (lymphotoxin alpha)
- MBL2 (mannose binding lectin 2)
- RNR2 (RNA, ribosomal 45S cluster 2)
- MUC1 (mucin 1, cell surface associated)
- MYOG (myogenin)
- NFE2L2 (NFE2 like bZIP transcription factor 2)
- NPAS2 (neuronal PAS domain protein 2)
- OAS2 (2'-5'-oligoadenylate synthetase 2)
- PF4 (platelet factor 4)
- PLAU (plasminogen activator, urokinase)
- PRKCD (protein kinase C delta)
- REN (renin)
- SULT1E1 (sulfotransferase family 1E member 1)
- TRBV20OR9-2 (T cell receptor beta variable 20/OR9-2 (non-functional))
- TH (tyrosine hydroxylase)
- TRPM2 (transient receptor potential cation channel subfamily M member 2)
- VIP (vasoactive intestinal peptide)
- TRPA1 (transient receptor potential cation channel subfamily A member 1)
- MTA2 (metastasis associated 1 family member 2)
- ASIC3 (acid sensing ion channel subunit 3)
- ADIPOQ (adiponectin, C1Q and collagen domain containing)
- GDF15 (growth differentiation factor 15)
- MASP2 (MBL associated serine protease 2)
- HPSE (heparanase)
- TMED2 (transmembrane p24 trafficking protein 2)
- TPPP (tubulin polymerization promoting protein)
- PSIP1 (PC4 and SRSF1 interacting protein 1)
- CHP1 (calcineurin like EF-hand protein 1)
- B3GAT1 (beta-1,3-glucuronyltransferase 1)
- DISC1 (DISC1 scaffold protein)
- SESN1 (sestrin 1)
- REM1 (RRAD and GEM like GTPase 1)
- KRT20 (keratin 20)
- FANCM (FA complementation group M)
- SIGLEC12 (sialic acid binding Ig like lectin 12)
- IL17F (interleukin 17F)
- NLRP3 (NLR family pyrin domain containing 3)
- RBM45 (RNA binding motif protein 45)
- EMB (embigin)
- NRSN1 (neurensin 1)
- EMX2OS (EMX2 opposite strand/antisense RNA)
- COPD (Pulmonary disease, chronic obstructive, severe early-onset)
- MIR126 (microRNA 126)
- MIR143 (microRNA 143)
- MIR150 (microRNA 150)
- MIR30C1 (microRNA 30c-1)
- MIR30C2 (microRNA 30c-2)
- MIR99B (microRNA 99b)
- MIR330 (microRNA 330)
- CD24 (CD24 molecule)
- ERVK-18 (endogenous retrovirus group K member 18)
- H3P19 (H3 histone pseudogene 19)
